Organism: Homo sapiens
Source: miEAA, NPInter mature

microRNAs (3):
hsa-miR-379-3p hsa-miR-186-3p hsa-miR-874-3p

microRNA set: NONHSAG042551
